Organism: Caenorhabditis elegans
Source: WormEnrichr library Coexpression Predicted GO Cellular Component 2018
Set type: genes predicted for the term from their co-expression with genes already linked to it

Genes (33):
apc-1, brd-1, cdk-1, drsh-1, efl-1, eri-1, fcp-1, fzy-1, hal-2, him-10, hira-1, hsr-9, ify-1, isw-1, lex-1, lin-35, lin-53, lin-65, mcm-3, mcm-4, mtr-4, ndc-80, pcn-1, plk-1, rcq-5,
rfc-3, rpa-1, rpb-3, san-1, sut-6, tftc-3, ythc-2, zen-4

Set: Cul4-RING E3 ubiquitin ligase complex (GO:0080008)
